Organism: Candidozyma auris
Source: Gene Ontology annotations
Aspect: cellular component
Evidence codes: IEA electronic annotation

Genes annotated directly: part of, IEA (6):
CJI97_004579, CJI97_004883, CJI97_000971, CJI97_001984, CJI97_000093, CJI97_005387

GO term: prefoldin complex
A multisubunit chaperone that is capable of delivering unfolded proteins to cytosolic chaperonin, which it acts as a cofactor for. In humans, the complex is a heterohexamer of two PFD-alpha and four PFD-beta type subunits. In Saccharomyces cerevisiae, it also acts in the nucleus to regulate the rate of elongation by RNA polymerase II via a direct effect on histone dynamics.
Identifier: GO:0016272
Parent terms: is a protein-containing complex
